regulation of leukocyte proliferation
Mus musculus, miEAA, miRPathDB GO Biological process mature

microRNAs (7):
- mmu-miR-152-3p
- mmu-miR-148a-3p
- mmu-miR-378a-3p
- mmu-miR-1960
- mmu-miR-509-5p
- mmu-miR-148b-3p
- mmu-miR-3078-5p
